Gene list: inner SZ in posterior parahippocampal cortex
Species: Homo sapiens
Database: Harmonizome dataset Allen Brain Atlas Prenatal Human Brain Tissue Gene Expression Profiles
Set type: tissue
Association: gene-tissue associations by differential expression of gene across tissues
Measurement: gene expression by microarray

High expression (1640):
CPN1, OR8J3, SLC22A20P, TMSB4Y, GAL3ST2, SPAG11B, RTP3, GPR183, TRIM65, RBBP9, MSGN1, OR10AD1, PTPRJ, KRTAP25-1, CD84, ABCG1, NAG18, H3Y1, PIK3IP1, TRMT13, SUCNR1, ZNF41, RFX7, OTX1, PDLIM7,
NEMF, ABCC2, TAGAP, CYP4F2, CBR3, WNK1, CILK1, PPP1R12A, NOXRED1, ARID1A, SCIMP, PELP1, EIF3A, MIA3, TBCK, GTF2I, MAPK1IP1L, KIRREL2, CCL4, PARGP1, WAC, AOAH, OLR1, SYNCRIP, LHFPL1,
NLRP6, PPP4R3A, TAOK1, IL13RA1, OGA, SYK, CTAGE15, RFFL, PCDHB18P, PNPLA1, ARB2A, BPTF, TMPRSS4, P2RY4, ZZZ3, PRSS47P, CLDN6, ACOX1, NOL8, LOC728533, KRTAP20-2, ZFP82, HELZ, PTPRC, ENTPD1,
HNRNPDL, NLRP11, LIAS, AZI2, FXR1, DST, GPR34, POU5F2, GC, LCP1, TYW1B, LCK, SLC4A11, CSF2RA, PPP2R1B, ASB11, RGPD4, ITK, DCANP1, HPSE, ADAM6, ZXDC, RALGAPA1, ITGB2, P2RY13,
TBC1D22A-AS1, BLTP1, ZBTB2, NAB1, SYCP2, RESF1, LOC100134173, LINC00052, DEFB130A, TOP1P2, CCDC144A, ZNF322P1, FCGR2A, FYB1, RNF103, VWDE, IRAK3, TMEM87A, ATAD2B, TLR7, SSR1, CD48, MED1, BLZF1, LINC00597,
SRRM1, LIPA, WSB1, KLF3-AS1, SCARB2, ZNF443, GUSBP11, CXCR2, FOXR2, MON2, LY86, SRSF4, PCDHGC3, IL18, TRIM24, GPR137C, NKTR, FCGR1BP, CTBP2, IL7R, LRRC39, CHD9, CXCR2P1, CUL5, DOCK2,
HNRNPH1, BLTP3B, MNAT1, UBR1, SNX29, CD5L, KRR1, FBXO47, KCNH8, ZNF322, CCDC88A, LYG2, UGT2A3, KRTAP5-2, SENP6, GOPC, FRYL, GNGT2, SPP1, CCM2L, UBQLNL, ZNF292, AHCTF1, ATG12, PROSER1,
ZC3H11A, LILRB4, CNOT6L, GNRHR2, HSPA4, ARHGAP25, UTP14A, FSIP2, CASP8AP2, PLA2G7, PLIN4, SLC39A11, SLF1, ZNF180, CBLL1, LOC100128108, RANBP2, SPMIP10, HHEX, CEP350, RSF1, SAMSN1, ZNF75A, OR56B1, ZNF638,
FLJ20518, HCK, SCRN1, SRSF11, PCDHB10, USP34, CD300LF, PCDHGB6, EVI2B, KCNK16, CXorf65, ERP44, HAVCR2, C1orf185, VPS13B, ARHGDIB, FLJ11292, WNK2, FCGR1A, ZNF84, IRF2BPL, FAM76A, SOCS6, THAP5, DTX3L,
CCAR1, CD37, FAAP100, KCTD18, MYOZ2, CCL3, THAP6, SMN2, SLC7A7, RBBP6, ESCO1, LRRC37A6P, CEP44, UBQLN1, ZBTB35, APOC1, WDFY4, VMAC, SULT1C2, CHD1, IVNS1ABP, ADNP, RB1CC1, CCDC14, ADORA3,
LINC00999, DOCK8, MBNL1, CTSS, NOSTRIN, RS1, ABCD2, CBY2, IL34, CX3CR1, METAP2, PAN3, PPFIA1, MOB1B, EXOSC2, FKBP15, ARHGAP30, DCDC2B, DNAJB14, LOC730268, GPBP1, CARNMT1, DCTN4, UBA6, ADAM28,
ZNF37A, THOC2, TAS2R8, BCL2A1, KANSL1L, ATG2B, MNDA, HOXA9, TOPORS, SLC2A5, PRRC2C, IQSEC1, ANKRD28, TNFSF18, POLK, DENND2D, RNF215, PARP14, UTP23, SLC30A7, YTHDC2, PAFAH1B1, LEUTX, EOGT, HSPA6,
CXCL16, AXDND1, ZNF767P, PGAP1, TIAL1, TIA1, KIF5B, IFNGR1, IGSF6, FURIN, SPANXN4, HSD17B11, TOP3B, ARID2, APBB1IP, CNOT11, TRIM33, NCF1, NACAD, RCBTB2, ARMS2, CCL3L1, LAPTM5, AGO1, RBAK,
ZNF217, CWC22, ZRANB2, WIPF3, SLC9A9, KIF14, SYNGAP1, ZFC3H1, C2, BCLAF1, CHCT1, RGS1, FAM76B, MIR100HG, AP4E1, PUS10, ZNF268, OR1L4, DUBR, EPM2AIP1, TARDBP, GMCL2, CDH2, MALAT1, GARIN2,
CD33, MERTK, CA5B, NLRC4, PNISR, PHC3, SLCO6A1, LILRP2, YOD1, ZNF300, CRYBB1, SYF2, MED15, SPN, ARL11, MIB1, MACF1, SMAD9, PDCL, CENATAC, ARGLU1, ATP8B4, SEC63, SSMEM1, CSNK2A1,
TAS2R46, ACTR2, LCE2A, RBMXL3, LUC7L3, RSBN1, RIOK2, ACP4, YTHDF2, AKAP9, OR6N2, SLC16A3, TPD52L2, WDFY3, TREM2, CARD6, RPS6KB1, LINC00907, LY96, SLC25A44, CD180, PLAGL1, C3, ZIM2, MKNK1,
TMC8, CSTF2T, KHDRBS1, CD86, ADGRD2, VEZT, SCAF8, GMFB, OR4F3, MARCKS, SYCE2, ICAM1, BRD10, GOLGA8O, PGM3, CRISP1, NEAT1, SMIM10, CNOT6, OSM, GJA10, CCRL2, ITGAV, WDR36, VSIG4,
EXOSC9, ITGB7, RCOR1, TSN, PHTF2, EPSTI1, TGFBR1, HIBCH, SPAST, SLC26A7, A2M, TMX3, EP300, DCAF16, ZPBP2, DENND4C, C3AR1, LILRA4, LILRB2, RIGI, AZIN1, RAB11B, KHDC4, TFCP2L1, PRPF40A,
ZNF80, NAP1L1, DHX33, TERF1, PAG1, CXorf38, YTHDF1, HOOK3, TNFRSF10A, DRD3, ZNF182, PSIP1, OSBPL8, PRELID3A, ZFAT, TEAD1, SKIC3, SP140, AFDN, ZMAT1, PLD1, EVC2, CTR9, TRIM38, DDX55,
WASHC4, TFEC, LINC01233, RFC1, PHLDA1, CELA1, CCR1, CCT6A2P, HPGDS, ZMYM1, VCPIP1, ENAH, VEZF1, IFIH1, NR0B2, PIK3C2A, CH25H, ZC3H4, ITGAL, ZNF619, FASTKD3, BIN2, ZNF234, WFDC21P, LINC02145,
WDR5B, SIGLEC8, FANCM, RNF138, UBA5, DNTTIP2, POLR3A, APOBEC4, DSC3, FAM120A, ZMYM6, DNASE1, ARHGAP21, BMI1, CLEC7A, PCM1, SIGLEC9, MAPRE2, FCGR3A, DISP1, LARP7, PAXBP1, CTAGE4, CLMB, MAP4K5,
CPSF3, RFWD3, CREG1, GLDN, TLR4, TAF15, ZNF334, DESI2, SNRPF, TFAP2C, KMT2C, LNPEP, ZFP14, ZNF135, HNRNPR, EVI2A, SH2D7, CELF2, DOCK7, NUP43, RAET1E, F2RL1, SCUBE1, DHRS9, LLPH,
MARCHF6, AIF1, SPG11, KAT6A, TIMP2, DNAJC24, ZNF24, SAFB, ICE1, OR5T3, MILR1, AK3, RGS10, TRIM40, SLAMF7, CYSLTR1, CD68, USP30, EIF2AK2, ZFY, MDM4, MS4A14, ACAP2, USP9Y, SSR3,
CD53, GPNMB, IFI16, HMOX1, BATF, CIPC, FNBP4, STAM2, ZKSCAN5, FTSJ3, MYH11, STKLD1, NEDD4, C18orf54, TMF1, RASAL3, AASS, USP13, LAT2, TMEM164, ZHX1, MYL10, ITGA6, BTBD7, TMTC4,
APOBEC3H, SHPRH, AKNAD1, FIGNL1, QSER1, EZH1, PCDHA9, ZKSCAN3, ST13, TM9SF4, PLXDC2, XPNPEP3, HDAC2, BRD8, LDLRAD3, ODR4, C2CD5, CEP120, NOP14, SPEN, VWA8, IFI30, RALGAPA2, AGGF1, ITPRID2,
HFM1, RO60, TTLL2, PIGA, RNPEP, TRIM51, ZNF518A, MTF2, CLK4, MS4A7, TMEM260, LCN2, HMGB1, FNIP1, CA12, PLEKHN1, ZC3H12C, BLOC1S5, C7orf33, ARID4B, DNM2, KIF27, ATP10D, MGC70870, ZNF776,
ITGAX, FOLR2, EXOC5, MIS18BP1, UFL1, VAMP3, PIK3C3, PRAM1, HNRNPK, SNX13, OR4D2, CYP27C1, TCHP, SRSF10, SLC38A4, ZBTB26, MOCOS, BMP2K, ABHD17C, STAM, SLC37A2, M6PR, SIGLEC14, ERBB4, CDKN2B,
FMR1, DOP1A, CD300A, INTS6L, HAUS6, USP47, QKI, KHDC3L, UCA1, CTSA, DSE, OSBP, KDM6A, N4BP2L2, C19orf38, PTBP3, HMSD, UHMK1, ABCB4, RNF149, FAM133B, CDC42EP3, RAP2C, PEX13, TASOR,
B3GNT5, HFE, NRIP2, MTBP, PTPN6, ATOSA, TXLNGY, NCF1C, POGZ, SIGLEC5, MLKL, TYMP, MR1, HNRNPA3, PDE4D, LOC100130071, SLC17A3, ZNF658, BDP1, IKZF1, SNX19, CHCHD7, RABGAP1L, PANX1, VESTAR,
OR2L3, CDX4, GK3, PCNX4, RBM27, USP33, FANCB, SLC16A11, DNMT3B, MRPL45, PLEKHG4B, DMTF1, STON1-GTF2A1L, MTF1, WTAP, BCL10, FBXO11, NEK4, CTSZ, EPC2, CTAGE11P, PRDM10, CEP55, LATS1, RPL34-DT,
APPBP2, BAZ1A, SLC39A5, ZSCAN29, PRKY, FMO4, ERCC6L2, SCIN, FPR1, RICTOR, PLEK, KRTAP20-3, FLJ38668, TOGARAM1, LRIF1, ARK2N, MTDH, PCED1B, MINDY4, BTN2A2, CAMSAP1, RASGRP1, LRRC3C, PDZRN3, ZNF451,
SNCAIP, MARCHF7, DCLRE1C, PHF20L1, GK2, SMARCC1, UBQLN2, UTP14C, GPR160, MAP3K7, ZFYVE9, CDC14C, IKBKE, LRP12, MSH3, CWC27, NPAT, ADAP2, H2BC12, FLNC, IL16, SLC9A1, CSF1R, MYO1F, SLC26A2,
CYTH4, KLHL24, REXO1L1P, TEX15, LST1, APOC2, RNF8, KPNA5, NMD3, BEND3, TCEAL9, NAA16, RSRC2, LOC284441, ZNF670, INSIG2, THUMPD1, BLNK, AFF4, PARP11, KRIT1, SLC15A3, NEK3, EBLN2, DEF6,
SLC13A1, ABCA1, DDX60, CERCAM, ZNF281, GHRL, TYROBP, SLC11A1, SPOPL, CBX3, CDKN2AIP, MCEMP1, GORAB, MAP4K4, PRRC1, SULT2B1, BTN2A3P, KDM5A, RLIMP3, RBMS2, FLJ42627, BNIP2, C1QA, NUMA1, CA7,
BORA, GBP2, RGS9BP, ANGEL2, SETD7, SETSIP, MFSD8, PTPN12, TIPE2, CCDC62, ZNF438, RAB21, POC1B, IL10, H2BC18, ZC3H7A, EIF1AY, VPS35L, LOC727820, LRRC66, IFT81, NAA35, ZC3HAV1, SIGLEC11, TCF21,
ARHGEF7, LRRC74B, EXOC1, HAUS3, MYO6, LAG3, PAPOLA, DHX57, LPIN3, ST13P1, CECR2, YLPM1, LMAN1, PRP4K, CCL5, TMEM131L, RIPK1, CLEC2D, CEACAM6, EML6, KANSL1, WDR26, CFAP58, CCDC50, API5,
QRFP, CALCOCO1, ZBED8L, CTSC, OFD1, CYBB, GPALPP1, PDE7A, ACP5, DARS2, GAFA3, ZNF440, PLS3, TAF1B, USP48, PDK4, ZBED4, TMEM87B, MTIF3, DMPK, ZCCHC10, ETAA1, LOC389765, ZNF587, C15orf62,
EDN1, TRPM7, SETBP1, OR4F21, CCDC174, SRP72, TENT2, GATA5, SFPQ, CERS6, MRGPRX4, RAB5A, FNBP1, TPTE2P6, PHACTR4, NPC1L1, MGAT4A, H1-6, CCN5, ZNF644, CRNN, UTP20, TEX35, MICU2, MORF4L2,
GAS2, RFX2, CCL20, MSR1, BCOR, PIWIL2, NIPBL, ANKRD36BP1, CUX1, PPHLN1, MORC3, FAM199X, PAXIP1-AS2, DDX19A, TLR1, IQGAP2, CTSB, SLC25A3, DEPDC1B, ZNF37BP, DEPDC7, OR4K1, SLC15A4, SLC25A30, WFDC13,
SCAF11, PHAX, BTG1, HNRNPLL, N4BP2, RPL27, FRG2, SAT1, FRG1, DYNC1I2, ZCCHC4, OR4C45, GK5, C1orf162, DDX52, SLC17A4, SLC9B1P1, CIITA, RHBDF2, ZNF136, PLAG1, CYP2B7P, PRKD3, PPT1, STXBP4,
CEP95, CFAP46, DPEP3, TXNDC16, SACS, CYB5R4, SLC25A16, FHIP2A, STPG4, SLC1A7, ANKRD18DP, NSFP1, PRDM16, BRSK1, EPG5, VAMP8, VNN1, MED4, SH3GL1, RNASE6, ALG10B, LOC100506282, VPS54, NUP58, DLX6-AS1,
SRSF1, TM6SF2, ZNF518B, CLK1, LINC00921, SPDYE2B, PTPRQ, ZCWPW2, SLCO5A1, NOD1, TANK, SMNDC1, FGD3, GLP2R, OR6K3, XPR1, REDIC1, MYCBPAP, JADE1, OSBPL11, ZFP36L1, ZNF252P-AS1, CRLF3, RPS20, ELOA,
SP100, LOC728100, OTUD1, LCOR, UBXN4, GAB3, YY1P2, PPP1R17, PTK2, SOAT1, LOC644135, RIF1, DENND3, FRMD4B, TIFA, ARFIP1, USP20, CRKL, NKAIN3, PCDHB5, CEP97, NPY6RP, HORMAD2, KRABD2, TREM1,
NPL, CCDC141, ZNF280D, TP53BP2, CXCR5, ARHGAP5, PDCD7, SPATA31E1, ORC2, SASH3, SRSF3, CBFB, ATXN2L, DOCK11, CALR, LINC00474, RNFT1, RAD18, RPS6KA5, STEEP1, NPCDR1, ACADS, SPACA7, NUP205, LOC727983,
BRCA2, CDC73, HADHB, PHIP, MAF, PPP2R5E, EIF2B3, GTSF1, ZNF664, DMC1, MRPS10, OR5AC2, PGRMC2, SPANXN3, CEP192, TYW3, OR10K2, KDM3B, TTC14, ZNF250, CTBP2P4, LOC642929, PPIL2, OR9G4, SYNE2,
GAPVD1, SRGN, GLYATL2, SECISBP2, DDX20, LINC00470, AFF1, MDM2, SAMD9L, EIF3M, CAPZA1, UBA2, CAAP1, LOC283861, PHLPP1, DICER1, IL6R, LRRC37BP1, HOXD12, TECTA, RMND5A, SNRNP48, SLC9B1, KNTC1, PTAFR,
TMPRSS5, UPF3B, CNTLN, SUCO, C9orf152, SLC8A1, BBS2, TEX264, LINC00442, HNMT, RNF115, USO1, PABPC1L, DBF4, TCAIM, AMY1B, GPCPD1, TMPPE, ZNF562, PPIAL4A, NSL1, LARP4, DNAJC2, SNX2, P2RY6,
PLAC1, PPM1B, HTR3D, GYPA, DPPA3P2, CDC7, INIP, TNPO1, PPARG, STAG1, NAPSB, CARD8, PIGO, ACBD7, KNL1, MEIS2, RDX, PARG, LSM14A, FEZF1, SETX, VENTXP1, CBARP, PNLIPRP2, NAIP,
SEPTIN10, USF3, MS4A6E, TTTY22, LSM12, SLC5A4, NUP133, SYNRG, RNASE10, ZNF788P, C1QB, ASXL3, CTNND1, RADX, C3orf36, BRIP1, ANKRD49, GAS2L3, ZC3H13, NEK7, ACP3, PPP4R2, LINC01556, ATP6V1G3, LAP3,
IL36RN, CREBZF, NECAP2, RASGRP4, ASXL2, SACK1B, PPP6C, FPGT, HNRNPD, SEPTIN7, HLA-DMB, ATPSCKMT, LILRB1, LAIR1, LTBP3, GUSBP1, WWTR1-AS1, TRIM13, VAX2, MAPK8, P4HA1, LOC729915, ZNF594, IGF2BP3, MGME1,
SMG1P1, TCEA1, SLC4A7, TPSG1, TOPBP1, LINC01554, PCMTD2, PRPF38B, HEG1, SMC1A, WDR91, HNRNPA3P1, HERC4, VPS37A, MTFR1, ANKRD12, CSPP1, DCLRE1B, SNX6, CLDN17, XIAP, LTBP1, RHOBTB3, SOX2-OT, ARID5A,
HSFY1, GTF2H2B, ZSCAN5B, ACER2, TIFAB, AHSG, CDC40, ATP6AP2, EAPP, CT55, NYNRIN, DLX2, CELSR1, ZNF615, UBE2D3, RBM25, ZNF106, ECT2, ZNF800, LOXHD1, SUGT1, CCNL1, GUSBP3, NCF2, MPHOSPH9,
LEF1-AS1, BAG4, TMEM97, OR13F1, ALG10, HMGB1P1, KLF17P1, CLEC10A, ST13P2, FMR1NB, ITGB1, ZNF214, POTEA, SELENOV, AVP, CD14, TASL, RIC1, SHCBP1, TSSK2, SSB, GLI2, CD36, CAGE1, DCAF13P3,
CDC14B, ASPDH, TRAF5, OR5D16, SYCP1, LGMN, ZNHIT6, RAD54L2, TRDN, SALL1, OR12D3, OR8G1, TRAPPC8, EZH2, RPL36AL, PTGS1, LCA5, UNC13B, MIF4GD, SEC24A, PARPBP, FSCN3, FAM171B, ANO6, CNST,
FBXL20, KCNH1, SRCAP, H2BC6, SLCO4C1, XIST, EMSY, GGTLC1, LYN, ZBTB43, PCDHGB4, PPM1A, TOP2B, SERPINB10, LOC199882, MIR155HG, KRTAP6-3, RBBP8, KIF13A, MKLN1, PLEKHO2, RILPL2, PRSS33, RBM18, TRIM59,
BNIP3L, ACCSL, ANGPTL6, OR11H6, MTCL1, PHF13, ZNF654, MRPS30, SQOR, ZNF93, INPP5D, FGFR1OP2, ZSWIM8, APOBR, DIPK2A, CNBD1, METTL25, ZFAND5, SMA4, TTTY15, MMP16, ZRANB1, TAS2R43, MAML3, LUC7L2,
HINT3, ERAP1, TOR1AIP1, GAPT, ZNF566, LINC01096, HECW1, C1QTNF8, TOR4A, NR2E1, CTDSPL2, BIRC2, RNF144B, S100A8, BRDT, CAPS2, DOCK8-AS1, HMGB3P6, PARD3B, C5AR1, PLEKHA2, LIMS3, ZFYVE16, PRAG1, MPEG1,
SPRED1, SIRT1, CAPN9, ST8SIA1, PNRC2, SPAG9, POLQ, RNASET2, ZNF35, GTF3C6, TTK, MACROH2A1, NDC80, ICE2, PRKAA1, SLC5A11, TRIT1, CCDC152, FABP5P3, AVIL, ZNF766, TMEM267, RHOT1, SLAIN2, PER2,
INTS8, AGBL2, CHRAC1, LIMS1, HMBOX1, PUM2, SMYD4, KRCC1, RC3H1, EFHD1, BEND3P3, HACD4, PDCD6IP, FBXW11, DDHD1, ZNF620, OR2D3, AMOTL2, MALT1, LIMA1, TEX55, ACTR8, USP3, ATG4C, TLK2,
KANK2, CENPF, GSDMB, C18orf15, N4BP2L1, WRN, CCDC77, ABCB7, OLFML3, LOC150776, TAS2R10, E2F3, UBE3A, PTBP1, FIBCD1, DIAPH3, C1QC, CREBRF, PABIR2, HNRNPA1P35, ZNF559, COLEC10, RNASE9, IFNAR1, LRRIQ4,
PRDX1, PGM2, XRN1, POGLUT1, ERCC5, KCNE3, NUCLEOLIN, SEPTIN4, GNB4, ZCCHC8, ZKSCAN8, LOC644852, FAM91A1, ARRDC3, RBM41, QTRT2, IKZF2, KIF15, ZNF830, SAA4, TCERG1, CILP, TRIM34, PDIA6, TMTC3,
FDXACB1, TAF9B, MSH6, ACBD3, TNNI2, NHLRC2, RBM47, C1GALT1C1, HELLS, MYH10, MIR17HG, IQCF5, BUB1, PIGM, HCLS1, SIGLEC7, YTHDF3, MIER1, AMY2A, SETD2, ZC3H12A, DDX6, RAB3GAP2, KRT78, TMEM161B,
SLU7, IFNG, NUS1, FAF2, C11orf58, PPAT, TLR2, MAGEB3, VANGL2, APOBEC3G, LOC220077, ATAD2, HMGB2, MACC1, LOC93622, RBP3, TMEM82, ARHGAP45, RWDD1, RBM12B, DKC1, FMN1, RAD1, ABRAXAS2, SRSF7,
PLCB1, MPHOSPH10, SLC26A10P, PHF6, MATR3, EGF, CSN3, FOXD2-AS1, CCNG2, CASP5, SERPINB13, PNPT1, IGF2BP2, ATP13A4, ALDH3B1, SAXO6, ZNF543, TRMT1L, EPHA5, CASP1, CEP135, BRWD3, CENPC, STAG2, TDP2,
SLC35D1, TTTY21, LOC100130700, OCSTAMP, AASDH, RPS27A, ERI2, SSX9P, RUFY3, SIRPG, FLG2, DENND6A, TTTY6B, ARHGEF6, G6PC2, GTPBP8, IREB2, ASAP1-IT1, WWP1, CCDC149, GOLIM4, RBM28, CLHC1, P2RY12, SGO2,
DERL1, FGF17, COPA, TSEN15, H2BC7, PDCD1, THAP2, POLR3E, HNRNPA1L2, MPDZ, PRIMPOL, LBR, APOBEC3C, TCF12, HCFC2
